Organism: Homo sapiens
Source: MSigDB 2026.2.Hs, Human Phenotype Ontology

Members (5):
- DHRS3 (dehydrogenase/reductase 3)
- H4C3 (H4 clustered histone 3)
- SIN3A (SIN3 transcription regulator family member A)
- SLF2 (SMC5/6 complex localization factor 2)
- TBC1D32 (TBC1 domain family member 32)

Gene set: HP_GLUE_EAR
Glue ear. Middle ear is filled with glue-like fluid instead of air. [PMID:10993548, PMID:11802055, PMID:21653931]
Exact source: HP:0040262
